# regulation of Golgi organization

Organism: Bos taurus
Source: Gene Ontology annotations
Aspect: biological process
Evidence codes: IBA biological aspect of ancestor; IEA electronic annotation

Any process that modulates the frequency, rate or extent of Golgi organization.

Genes annotated directly (1):
- PDE4DIP (phosphodiesterase 4D interacting protein): involved in, IBA

Genes annotated directly: involved in, IEA (5):
- USP6NL (USP6 N-terminal like)
- AKAP9 (A-kinase anchoring protein 9)
- STX5 (syntaxin 5)
- ARMH3 (armadillo like helical domain containing 3)
- CAMSAP2 (calmodulin regulated spectrin associated protein family member 2)

Further genes annotated to more specific terms (3):
- LOC101905399 (dual specificity mitogen-activated protein kinase kinase 1-like)
- MAP2K1 (mitogen-activated protein kinase kinase 1)
- MAP2K2 (mitogen-activated protein kinase kinase 2)

Identifier: GO:1903358
Synonyms: regulation of Golgi organisation
Parent terms: is a regulation of organelle organization
Regulates: regulates Golgi organization
Child terms with annotated genes: regulation of Golgi inheritance (3)
